Organism: Saccharomyces cerevisiae S288C
Source: Alliance of Genome Resources disease annotations
Evidence codes: IEA electronic annotation

Associated genes (2):
- HEM2 (porphobilinogen synthase HEM2): implicated via orthology, IEA based on ALAD (Hsa)
- ZWF1 (glucose-6-phosphate dehydrogenase): marker via orthology, IEA based on G6pd (Rno)

Further genes annotated to more specific terms (9):
HEM13, HEM3, HEM14, ADP1, HEM15, HEM12, HEM1, HEM4, MCX1

Disease: acute porphyria
A porphyria that has symptom abdominal pain, has symptom neuropathy, has symptom autonomic instability and has symptom psychosis.
Identifier: DOID:3133
Synonyms: acute porphyrias; hepatic porphyria
Parent terms: is a porphyria
Child terms with annotated genes: hereditary coproporphyria (1); erythropoietic protoporphyria (5); porphyria cutanea tarda (2); acute intermittent porphyria (2); variegate porphyria (1)
